ZNF318
Homo sapiens, miEAA, NPInter mature

microRNAs (3):
hsa-miR-10b-3p, hsa-miR-149-3p, hsa-miR-744-3p
